Phenotype: transient bloating
Species: Caenorhabditis elegans
Database: WormBase phenotype annotations
Description: Worms sporatically appear turgid or swollen as a result of an excess number of eggs being retained in the uterus.
Identifier: WBPhenotype:0000339
Parent terms: is a bloated

Genes whose perturbation gives this phenotype (24):
- egl-5 (Homeobox protein egl-5): (allele) WB:WBVar00089533; (allele) WB:WBVar00089847
- egl-18 (Putative transcription factor egl-18): (allele) WB:WBVar00089292
- egl-11: (allele) WB:WBVar00089613
- egl-12: (allele) WB:WBVar00089622
- egl-37: (allele) WB:WBVar00089716
- unc-31 (Calcium-dependent secretion activator): (allele) WB:WBVar00089503
- egl-28: (allele) WB:WBVar00089601
- egl-14: (allele) WB:WBVar00089597
- egl-8 (1-phosphatidylinositol 4,5-bisphosphate phosphodiesterase;1-phosphatidylinositol 4,5-bisphosphate phosphodiesterase beta egl-8;Phosphoinositide phospholipase C): (allele) WB:WBVar00089535
- egl-6 (G-protein coupled receptors family 1 profile domain-containing protein): (allele) WB:WBVar00089616
- unc-16 (JNK-interacting protein): (allele) WB:WBVar00089713
- egl-26 (Egg-laying defective protein 26): (allele) WB:WBVar00089528
- egl-44 (TEA domain-containing protein;Transcription enhancer factor-like protein egl-44): (allele) WB:WBVar00089874; (allele) WB:WBVar00089952
- egl-21 (Carboxypeptidase E): (allele) WB:WBVar00089624
- egl-1 (Programmed cell death activator egl-1): (allele) WB:WBVar00089534; (allele) WB:WBVar00089862; (allele) WB:WBVar00089863; 1 more
- egl-40: (allele) WB:WBVar00089623
- egl-4 (cGMP-dependent protein kinase;cGMP-dependent protein kinase egl-4): (allele) WB:WBVar00089525
- egl-43 (Zinc finger protein egl-43): (allele) WB:WBVar00089873
- egl-9 (Hypoxia-inducible factor prolyl hydroxylase): (allele) WB:WBVar00089602; (allele) WB:WBVar00089612
- egl-10 (Regulator of G-protein signaling egl-10): (allele) WB:WBVar00089527; (allele) WB:WBVar00089678
- sdc-1 (C2H2-type domain-containing protein;Zinc finger protein sdc-1): (allele) WB:WBVar00089532
- egl-35: (allele) WB:WBVar00089680
- F55A8.7: (allele) WB:WBVar00089292
- C08C3.7 (ncRNA): (allele) WB:WBVar00090170
